S-adenosylmethionine biosynthetic process (GO:0006556)
Mus musculus, miEAA, GO Annotations indirect mature

microRNAs (8):
mmu-miR-425-5p, mmu-miR-335-3p, mmu-miR-541-5p, mmu-miR-511-5p, mmu-miR-26a-5p, mmu-miR-484, mmu-miR-324-3p, mmu-miR-344g-5p
